Cell type: T helper 17(Th17) cell, Aorta
Species: Mus musculus
Database: CellMarker 2.0
Cell Ontology: CL:0000899
Papers: Single-cell analysis of salt-induced hypertensive mouse aortae reveals cellular heterogeneity and state changes. Experimental & molecular medicine 2021 (PMID 34862465)
Tissue: Aorta
Condition: normal

Marker genes (1):
- Rorc (RAR-related orphan receptor gamma): experiment (PMID 34862465)
